Organism: Homo sapiens
Source: Enrichr library Orphanet Augmented 2021
Set type: genes associated with a disease
Resource: http://www.orphadata.org/

Genes (101):
NAPA, ATOSB, MGAT1, TRIM8, SMPD1, FAM89B, C6orf89, SMIM29, LRP10, ATP6V0D1, YIPF3, ZBTB4, GBA1, CHPF2, NR1H2, FBXW5, RNASEK, VEGFB, UBXN6, SUN2, FHIP2B, SLC38A10, NAGLU, DPP7, ACP2,
CCDC92, CDIPT, GPAA1, PLA2G15, PINK1, TMEM219, TNFSF12, TCTA, CTSD, ATG9A, SLC39A13, PSAP, SCYL1, SPRYD3, VAMP5, RNH1, CD151, CAMTA2, TMEM120A, CTDSP1, MXD4, LAMP1, TPRG1L, ARHGAP1, BRI3,
FURIN, ENG, ARSA, LMF2, TOLLIP, CD99, CCDC107, SQSTM1, CTSB, CYB5R3, RRAS, DNAJB2, EFEMP2, MAN2B2, PPP2R5B, RETREG2, GNPTG, TMEM127, SDF4, TMEM115, TPP1, RABAC1, TFE3, RTL8C, JOSD2,
PMM1, TOM1, PHC2, ATP6AP1, PGAP6, GABARAP, C11orf68, CTSA, COPZ2, HGSNAT, CPTP, MAP1LC3A, SLC66A2, PIP5K1C, PLPPR2, RNPEPL1, NUCB1, WBP1L, CRYL1, IDUA, TOM1L2, PBXIP1, OS9, RFNG, INAFM1,
CRAT

Set: Niemann-Pick disease type A ORPHA:77292
